Organism: Homo sapiens
Source: Enrichr library Rummagene transcription factors
Set type: gene sets mined from supplementary tables of open-access papers
Resource: https://rummagene.com/

Genes (312):
CA2, FABP12, SQLE, PTK2, LAPTM4B, RPL30, TRIQK, VPS13B, ADCY8, EXT1, CPSF1, RIPK2, OPLAH, CHMP4C, ZFP41, RALYL, PMP2, CA3, FZD6, NCALD, RUNX1T1, EYA1, TPD52, MROH6, DEPTOR,
CCN4, POP1, RAD54B, DCAF13, MRPL13, TATDN1, EFR3A, MTBP, PDP1, EPPK1, GPT, E2F5, DENND3, FAM91A1, PABPC1, NRBP2, IMPA1, NECAB1, FBXO43, UBR5, LRRC69, CSMD3, TP53INP1, SAMD12, LRRCC1,
EIF3E, TMEM74, ZFAND1, SLC52A1, RBIS, FBXO32, AZIN1, HHLA1, COX6C, GRHL2, SBSPON, ZC3H3, EMC2, ZNF704, LY6D, DPYS, KCNQ3, TSPYL5, EBAG9, ZBTB10, SCRIB, ABRA, RECQL4, EEF1D, PI15,
PPP1R16A, RHPN1, TYW2, SCRT1, ANGPT1, ZNF706, LY6K, NUDCD1, FAM135B, LYPD2, ODF1, CYP11B2, KCNV1, NCOA2, TNFRSF11B, TRPS1, PABPC3, TIGD5, GDAP1, SLC33A2, SLC25A32, CRISPLD1, PAG1, SYBU, PRDM14,
ASAP1, SULF1, RAD21, DGAT1, POU5F1, PKHD1L1, CPNE3, NDUFB9, TRAM1, FOXH1, SLURP1, AGO2, LY6E, SHARPIN, MATN2, ZFHX4, UBE2W, TRHR, OTUD6B, EIF3H, JPH1, SNX16, MAPK15, RNF19A, HNF4G,
LY96, CIBAR1, NTAQ1, THEM6, SDC2, CA13, KIFC2, IL7, ZFTRAF1, LACTB2, PHF20L1, NDRG1, LRRC14, MSC, MROH5, LRRC24, POLR2K, SLC30A8, FER1L6, KHDRBS3, NSMCE2, TG, NBN, MAL2, ENY2,
PKIA, TRPA1, ATP6V0D2, JRK, SNTB1, CTHRC1, STAU2, CATSPERQ, GPR20, SLCO5A1, ATAD2, ZNF623, RGS22, PARP10, TONSL, CHRAC1, ZFPM2, ANKRD46, FABP9, GEM, FABP4, TERF1, CYC1, ESRP1, COL14A1,
STMN2, ZNF251, MTDH, COMMD5, LRATD2, INTS8, TMEM70, MRPS28, LYNX1, RIDA, PUF60, MROH1, RMDN1, KCNB2, STK3, XKR9, CCNE2, CCDC166, ZNF250, ZC2HC1A, FSBP, ADCK5, FABP5P3, RBM12B, NDUFAF6,
SPAG1, RIMS2, KLF10, SLC45A4, PLEC, TAF2, ELOC, TMEM64, GPIHBP1, BOP1, LY6H, SPATC1, BAALC, DPY19L4, RNF139, ST3GAL1, YWHAZ, VPS28, ENPP2, WASHC5, GSDMD, DCSTAMP, UQCRB, CYP11B1, PIP4P2,
LYNX1-SLURP2, ZHX1, DCAF4, CDH17, POU5F1B, TMEM67, SLC39A4, PTP4A3, CFAP418, GML, DERL1, TMEM65, ZNF696, DNAAF11, HEY1, PLEKHF2, TOP1MT, ZNF7, KLHL38, GDF6, SACK1A, MMP16, DCAF4L2, SLC7A13, MAFA,
TMEM71, ARHGAP39, GSDMC, MAF1, KCNS2, DCAF4L1, NIPAL2, CNBD1, ARC, COL22A1, UTP23, RRM2B, EXOSC4, AARD, FBXL6, PTDSS1, MED30, FABP5, OC90, SACK1H, PYCR3, LRP12, GRINA, ATP6V1C1, KCNK9,
PEX2, COLEC10, WWP1, RSPO2, TRIB1, OSGIN2, RDH10, SNX31, CA1, SLC26A7, DSCC1, VIRMA, HSF1, CNGB3, ZNF707, OSR2, CYRIB, TRAPPC9, ZFAT, ANXA13, GFUS, RPL8, MTSS1, TBC1D31, SLC10A5,
WDR97, ZHX2, SLC52A2, SLA, HAS2, GPAA1, PSCA, RPL7, DECR1, OXR1, CALB1, CPQ

Gene list: PMC5472759-ncomms15770-s2.xlsx-KIRC Mean Chr8 GISTIC CN By gen-Supplementary Data 1 TCGA KIRC Mean CN Near MYC MYC
Study: PMC5472759
